Organism: Homo sapiens
Source: miEAA, KEGG mature

microRNAs (318):
hsa-miR-1287-3p, hsa-miR-6816-3p, hsa-miR-6720-5p, hsa-miR-1303, hsa-miR-221-5p, hsa-miR-6875-3p, hsa-let-7a-5p, hsa-miR-4662a-3p, hsa-miR-8068, hsa-miR-5088-3p, hsa-miR-1468-5p, hsa-miR-342-3p, hsa-miR-8070, hsa-miR-186-5p, hsa-miR-3614-5p, hsa-miR-6890-5p, hsa-miR-30e-3p, hsa-miR-6855-5p, hsa-miR-6131, hsa-miR-4648, hsa-miR-1206, hsa-miR-3170, hsa-miR-4531, hsa-miR-3622b-3p, hsa-miR-6510-3p,
hsa-miR-6821-3p, hsa-miR-215-5p, hsa-miR-511-3p, hsa-miR-181b-5p, hsa-miR-3187-3p, hsa-miR-155-5p, hsa-miR-6509-3p, hsa-miR-4486, hsa-miR-512-5p, hsa-miR-211-5p, hsa-miR-4645-3p, hsa-miR-5006-3p, hsa-miR-483-5p, hsa-miR-339-5p, hsa-miR-4273, hsa-miR-6760-5p, hsa-miR-615-3p, hsa-miR-4797-5p, hsa-miR-574-5p, hsa-miR-541-5p, hsa-miR-6889-3p, hsa-miR-149-5p, hsa-let-7f-5p, hsa-miR-27a-3p, hsa-miR-4421,
hsa-miR-4690-5p, hsa-miR-383-5p, hsa-miR-500a-3p, hsa-miR-544b, hsa-miR-4756-5p, hsa-miR-568, hsa-miR-363-3p, hsa-miR-603, hsa-miR-6778-3p, hsa-miR-4524a-5p, hsa-miR-3163, hsa-miR-101-3p, hsa-miR-4284, hsa-miR-6864-3p, hsa-miR-24-3p, hsa-miR-7-5p, hsa-miR-195-5p, hsa-miR-4282, hsa-miR-10a-5p, hsa-miR-4789-5p, hsa-miR-4318, hsa-miR-4271, hsa-miR-20a-5p, hsa-miR-9-5p, hsa-miR-433-3p,
hsa-miR-4477a, hsa-miR-6888-3p, hsa-miR-4781-3p, hsa-miR-93-5p, hsa-miR-1207-5p, hsa-miR-1228-3p, hsa-miR-3622a-3p, hsa-miR-891a-3p, hsa-miR-646, hsa-miR-7161-5p, hsa-miR-5571-5p, hsa-miR-1250-3p, hsa-miR-1255b-2-3p, hsa-miR-4722-3p, hsa-miR-4766-5p, hsa-miR-4763-3p, hsa-miR-7156-5p, hsa-miR-4768-3p, hsa-miR-216b-5p, hsa-miR-4640-5p, hsa-miR-6790-3p, hsa-miR-449b-3p, hsa-miR-4534, hsa-miR-7977, hsa-miR-4703-3p,
hsa-miR-4793-3p, hsa-miR-196a-3p, hsa-miR-541-3p, hsa-miR-4753-3p, hsa-miR-99b-5p, hsa-miR-4537, hsa-miR-4732-3p, hsa-miR-2110, hsa-miR-6830-5p, hsa-miR-1302, hsa-miR-377-3p, hsa-miR-519d-3p, hsa-miR-627-3p, hsa-miR-4281, hsa-miR-873-3p, hsa-miR-596, hsa-miR-15a-5p, hsa-miR-194-3p, hsa-miR-141-5p, hsa-miR-4516, hsa-miR-6732-3p, hsa-miR-3664-5p, hsa-miR-190a-3p, hsa-miR-494-3p, hsa-miR-6857-5p,
hsa-miR-3688-5p, hsa-miR-582-3p, hsa-miR-3150a-3p, hsa-miR-335-5p, hsa-miR-4434, hsa-miR-124-3p, hsa-miR-362-3p, hsa-miR-6729-5p, hsa-miR-3120-5p, hsa-miR-1248, hsa-miR-2392, hsa-miR-3165, hsa-miR-92a-3p, hsa-miR-4649-5p, hsa-miR-4736, hsa-miR-4755-5p, hsa-miR-20a-3p, hsa-miR-5000-5p, hsa-miR-17-5p, hsa-miR-6821-5p, hsa-miR-363-5p, hsa-miR-6769b-5p, hsa-miR-661, hsa-miR-6745, hsa-miR-7162-3p,
hsa-miR-199a-5p, hsa-miR-20b-3p, hsa-miR-4455, hsa-miR-4778-3p, hsa-miR-323b-5p, hsa-miR-656-3p, hsa-miR-939-3p, hsa-miR-3663-5p, hsa-miR-4704-5p, hsa-miR-5586-3p, hsa-miR-30a-3p, hsa-miR-4765, hsa-miR-508-5p, hsa-miR-4725-3p, hsa-miR-6810-5p, hsa-miR-142-3p, hsa-miR-6769a-5p, hsa-miR-30d-3p, hsa-miR-6804-3p, hsa-miR-128-3p, hsa-miR-513b-5p, hsa-miR-802, hsa-miR-6508-3p, hsa-miR-6770-5p, hsa-miR-4435,
hsa-miR-192-5p, hsa-miR-1277-5p, hsa-miR-6727-3p, hsa-miR-4446-5p, hsa-miR-4279, hsa-miR-16-5p, hsa-miR-4716-5p, hsa-miR-4643, hsa-miR-4693-5p, hsa-miR-6716-5p, hsa-miR-3162-5p, hsa-miR-567, hsa-miR-1226-3p, hsa-miR-5703, hsa-miR-6832-3p, hsa-miR-223-5p, hsa-miR-15b-5p, hsa-miR-1286, hsa-miR-5585-3p, hsa-miR-92a-2-5p, hsa-miR-133a-3p, hsa-miR-4701-5p, hsa-miR-4762-5p, hsa-miR-5584-3p, hsa-miR-5189-5p,
hsa-miR-216a-5p, hsa-miR-181d-5p, hsa-miR-32-5p, hsa-miR-185-5p, hsa-miR-8073, hsa-miR-424-5p, hsa-miR-92b-3p, hsa-miR-6838-5p, hsa-miR-5699-3p, hsa-miR-890, hsa-miR-1245a, hsa-miR-6849-3p, hsa-miR-328-3p, hsa-miR-8079, hsa-miR-4519, hsa-miR-106b-5p, hsa-miR-760, hsa-miR-1252-5p, hsa-miR-654-5p, hsa-miR-588, hsa-miR-197-3p, hsa-miR-10b-5p, hsa-miR-5190, hsa-miR-7703, hsa-miR-623,
hsa-miR-510-5p, hsa-miR-8075, hsa-miR-329-3p, hsa-miR-502-3p, hsa-miR-1976, hsa-miR-4717-3p, hsa-miR-6780b-5p, hsa-miR-640, hsa-miR-8082, hsa-miR-100-5p, hsa-miR-3134, hsa-miR-181a-5p, hsa-miR-30a-5p, hsa-miR-4325, hsa-miR-4306, hsa-miR-34a-5p, hsa-miR-4298, hsa-miR-3187-5p, hsa-miR-3129-3p, hsa-miR-4726-5p, hsa-miR-4755-3p, hsa-miR-497-5p, hsa-miR-759, hsa-miR-4276, hsa-miR-4638-5p,
hsa-miR-4524b-5p, hsa-miR-25-3p, hsa-miR-130b-5p, hsa-miR-135a-3p, hsa-miR-1229-3p, hsa-miR-501-3p, hsa-miR-711, hsa-miR-5690, hsa-miR-4522, hsa-miR-3941, hsa-miR-297, hsa-miR-1304-3p, hsa-miR-4474-3p, hsa-miR-4644, hsa-miR-5189-3p, hsa-miR-561-5p, hsa-miR-892a, hsa-miR-129-5p, hsa-miR-513a-5p, hsa-miR-3672, hsa-miR-766-3p, hsa-miR-6763-5p, hsa-miR-5583-5p, hsa-miR-409-3p, hsa-miR-1283,
hsa-miR-5192, hsa-miR-548u, hsa-miR-7150, hsa-miR-6860, hsa-miR-1285-3p, hsa-miR-193b-5p, hsa-miR-548s, hsa-miR-6832-5p, hsa-miR-8485, hsa-miR-2117, hsa-miR-4709-5p, hsa-miR-5011-5p, hsa-miR-367-3p, hsa-miR-410-5p, hsa-miR-6861-3p, hsa-miR-4436b-5p, hsa-miR-767-5p, hsa-miR-411-5p, hsa-miR-193b-3p, hsa-miR-494-5p, hsa-miR-6765-3p, hsa-miR-26b-5p, hsa-miR-4275, hsa-miR-3928-3p, hsa-miR-4739,
hsa-miR-503-5p, hsa-miR-510-3p, hsa-miR-181c-5p, hsa-miR-4635, hsa-miR-6512-3p, hsa-miR-612, hsa-let-7b-5p, hsa-miR-7108-5p, hsa-miR-376c-3p, hsa-miR-1321, hsa-miR-1-3p, hsa-miR-6867-5p, hsa-miR-8060, hsa-miR-8066, hsa-miR-204-5p, hsa-miR-3149, hsa-miR-20b-5p, hsa-miR-450a-2-3p

microRNA set: Ascorbate and aldarate metabolism
